NEUROD1 (neuronal differentiation 1)
Homo sapiens, DoRothEA

Confidence scale: A (highest, curated) to E (lowest, predicted from motifs or co-expression)

Confidence C, positive mode of regulation (35):
ACAP3, ARHGEF1, ARHGEF19, ARHGEF2, ASIC4, CDH23, CELF5, CTSB, CYTH1, GABBR2, GRM4, INS, LASP1, LITAF, MED15, MEF2D, MICAL2, MRPL34, NCOR2, PEAR1, PTTG1IP, RGS10, RIPOR3, RTN4, SCRT1,
SH2D6, SH3BP2, SLC8A2, TAL1, TANGO2, TBX1, TLE5, TTC7A, UCKL1, VASP
